glucosamine 6-phosphate N-acetyltransferase activity
Candida albicans SC5314, Gene Ontology annotations

Catalysis of the reaction: D-glucosamine 6-phosphate + acetyl-CoA = N-acetyl-D-glucosamine 6-phosphate + CoA + H+.

Identifier: GO:0004343
Synonyms: glucosamine-phosphate N-acetyltransferase activity
Parent terms: is a N-acetyltransferase activity
Aspect: molecular function
Evidence codes: IBA biological aspect of ancestor; IMP mutant phenotype

Genes annotated directly (1):
- GNA1 (glucosamine 6-phosphate N-acetyltransferase): enables, IMP PMID:10878139; IBA
